# bile acid biosynthetic process

Organism: Macaca mulatta
Source: Gene Ontology annotations
Aspect: biological process
Evidence codes: IBA biological aspect of ancestor; IEA electronic annotation

The chemical reactions and pathways resulting in the formation of bile acids, any of a group of steroid carboxylic acids occurring in bile.

Genes annotated directly (3):
- CYP39A1 (cytochrome P450 family 39 subfamily A member 1): involved in, IBA; IEA
- CYP7A1 (cytochrome P450 family 7 subfamily A member 1): involved in, IBA; IEA
- CYP7B1 (cytochrome P450 family 7 subfamily B member 1): involved in, IBA; IEA

Genes annotated directly: involved in, IEA (14):
ABCD3, ACOX2, AKR1D1, BAAT, CYP27A1, CYP8B1, HSD17B10, OSBPL1A, OSBPL2, OSBPL3, OSBPL6, OSBPL7, SLC27A2, SLC27A5

Identifier: GO:0006699
Synonyms: bile acid anabolism; bile acid biosynthesis; bile acid formation; bile acid synthesis
Parent terms: is a bile acid metabolic process; is a monocarboxylic acid biosynthetic process
